Organism: Mus musculus
Source: MSigDB 2026.2.Mm, GO biological process

Members (48):
Yeats4, Ep400, Actr2, Pias4, Mrgbp, Crebbp, Wrap53, Rnf126, Epc2, Peli1, Dmap1, Wdr48, Meaf6, Rad51ap1, Vps72, Ing3, Mbtd1, Mrnip, H2ax, Brd8, Atm, Ruvbl1, Morf4l1, Khdc3, Trrap,
Fus, Timeless, Epc1, Uchl3, Blm, Was, Ruvbl2, Fancb, Rnf8, Actl6a, Actb, Ooep, Ercc6, Helq, Kat5, Mdc1, Prmt1, Uchl4, Hdgfl2, Morf4l2, Arid2, Parp1, Skp2

Set: GOBP_POSITIVE_REGULATION_OF_DOUBLE_STRAND_BREAK_REPAIR_VIA_HOMOLOGOUS_RECOMBINATION
positive regulation of double-strand break repair via homologous recombination
Exact source: GO:1905168
